# Dysostosis peripheral

Organism: Homo sapiens
Source: Enrichr library Rare Diseases AutoRIF ARCHS4 Predictions
Set type: genes associated with a disease
Resource: https://amp.pharm.mssm.edu/geneshot/

Genes (200):
ABCC1, ABL1, ACIN1, ACTN1, ACTN4, ADIPOR2, AKT1, AKT1S1, ALDH4A1, ANAPC2, ANKRD52, ANO6, AP3D1, APH1A, APLP2, APP, ARHGAP35, ARHGEF11, ATN1, ATP2A2, ATRN, ATXN7L3, BAG6, BCAR1, BLTP2,
BSG, CAPNS1, CARM1, CCAR2, CD81, CDC42BPB, CDK16, CENPB, CERS2, CHMP4B, CHPF2, CIC, CLCN7, CLPTM1, CLUH, CNOT12, COL18A1, CRTAP, CTDSP2, CTNNA1, CYFIP1, DAB2IP, DAG1, DLST, DVL3,
EIF4G1, EPB41L2, ERF, FAM168B, FAM20C, FBXL19, FGFRL1, FKBP10, FLII, FLNA, FOSL2, FUBP3, GAA, GALNT2, GANAB, GCN1, GLUD1, GNA12, GNB1, GNS, GPC1, GPR107, GRINA, GRN, GTF3C1,
H6PD, HDLBP, HNRNPL, HNRNPUL1, HTT, HUWE1, IGF2R, INF2, INPPL1, INTS1, ISY1-RAB43, ITGB5, KDM5C, KHSRP, KIF13A, KIF1C, KLF16, LAMB2, LAMC1, LAMP1, LMNA, LRP1, MAFG, MAP4, MAPKAPK2,
MFN2, MGAT1, MGAT4B, MINK1, MMP14, MOGS, MPRIP, MYH9, NACC1, NACC2, NAGLU, NCOR2, NDST1, NECTIN2, NELFB, NFE2L1, NIBAN2, NID1, NOMO1, NOMO2, NOP9, NOTCH2, NUCB1, PBX2, PC,
PHRF1, PIP5K1C, PLEKHM2, PLXNB2, PLXND1, PNPLA6, POLR2A, PRKCSH, PRPF8, PRRC2A, PRRC2B, PTBP1, PTPN23, RAB35, RAB5C, RAD23B, REXO1, RHOB, RP11-958N24.1, RPTOR, RRBP1, RXRA, SBF1, SCAF1, SCARB1,
SDF4, SEC16A, SEC61A1, SELENON, SENP3, SEPTIN9, SH3BP5L, SH3PXD2A, SH3PXD2B, SKI, SLC12A4, SLC16A3, SLC39A14, SLC39A7, SLC4A2, SMG5, SNX33, SNX9, SPTBN1, SRCAP, SRF, SRRM2, STRN4, SUPT6H, SURF4,
SZRD1, TAOK2, TBC1D9B, TEAD1, TFE3, TIMP2, TLN1, TM9SF3, TM9SF4, TMEM127, TMEM63B, TNS3, TPCN1, TPM4, TRIP12, TSPAN9, TTYH3, U2AF2, UBR4, UPF1, WDR81, WNK1, ZC3H7B, ZDHHC5, ZNF865
